GO term: DNA topoisomerase type II (double strand cut, ATP-hydrolyzing) activity
Species: Candida parapsilosis CDC317
Database: Gene Ontology annotations
Description: Catalysis of a DNA topological transformation by transiently cleaving a pair of complementary DNA strands to form a gate through which a second double-stranded DNA segment is passed, after which the severed strands in the first DNA segment are rejoined, driven by ATP hydrolysis. The enzyme changes the linking number in multiples of 2.
Identifier: GO:0003918
Synonyms: DNA topoisomerase type II activity
Parent terms: is a DNA topoisomerase activity; is a ATP-dependent activity, acting on DNA
Aspect: molecular function
Evidence codes: IEA electronic annotation

Genes annotated directly (1):
- SPO11 (Spo11p): enables, IEA
